Relations of Homo sapiens ZPR1 in curated interaction databases, through Pathway Commons

ZPR1 interacts with ABHD5 (IntAct/BioGRID) [PMID 28514442, 33961781]; ACTR2 (BioGRID) [PMID 22863883]; ACTR3 (BioGRID) [PMID 22863883]; AGFG1 (BioGRID) [PMID 22863883]; AHCYL1 (BioGRID) [PMID 22939629]; ALAD (BioGRID) [PMID 22863883]; ARIH1 (BioGRID) [PMID 22863883]; ARPC4 (BioGRID) [PMID 22863883]; ATF1 (BIND) [PMID 15806162]; ATF2 (BIND) [PMID 15546613]; ATP6V1B2 (BioGRID) [PMID 22939629]; ATP6V1F (BioGRID) [PMID 22939629]; BAG1 (BioGRID) [PMID 22863883]; BCL3 (BIND) [PMID 15829968]; C5orf22 (BioGRID) [PMID 35831314]; CCND2 (BioGRID) [PMID 27371349]; CDC123 (BioGRID) [PMID 22939629]; CDK5RAP2 (IntAct/BioGRID/HPRD) [PMID 16169070]; CFTR (IntAct) [PMID 36012204]; CHUK (BIND) [PMID 15494311, 15808510]; COLEC10 (HPRD) [PMID 16236267]; CREB1 (BIND) [PMID 15806162]; CREBBP (BIND) [PMID 15808510]; CTNNB1 (BIND) [PMID 15592430, 15829968]; E2F1 (BIND) [PMID 11799067, 15574337].
ZPR1 interacts with E2F2 (BIND) [PMID 15574337]; E2F3 (BIND) [PMID 15574337]; E2F4 (BIND) [PMID 11799067, 15525513, 15782160]; EEF1A1 (IntAct/BioGRID/HPRD) [PMID 9852145, 26344197, 28514442, 33961781]; EGFR (HPRD) [PMID 10938113]; ELK1 (BIND) [PMID 15806162]; EP300 (BIND) [PMID 15494311]; ERBB2 (BIND) [PMID 15380516]; ERCC3 (BIND) [PMID 15893730]; ESR1 (BIND) [PMID 15808510]; ESX1 (BIND) [PMID 15897875]; ETF1 (BioGRID) [PMID 26344197]; FAS (BioGRID) [PMID 34917906]; FKBP10 (BioGRID) [PMID 22863883]; FKBP1A (BioGRID) [PMID 22939629]; GTF2B (BIND) [PMID 15897875]; H3-4 (BIND) [PMID 15494311]; HDAC3 (BIND) [PMID 15494311, 15829968]; HNRNPF (BioGRID) [PMID 22863883]; HROB (IntAct/BioGRID) [PMID 28514442, 33961781]; HSF1 (BioGRID) [PMID 22863883]; HSPBP1 (BioGRID) [PMID 22863883]; HYPK (BioGRID) [PMID 22939629]; IFI35 (BIND) [PMID 15380516]; IKBKB (BIND) [PMID 15494311].
ZPR1 interacts with IKBKG (IntAct/BioGRID) [PMID 28514442, 33961781]; JUN (BIND) [PMID 15546613, 15806162]; KAT5 (BIND) [PMID 15829968]; KIF4A (BioGRID) [PMID 26344197]; KLC2 (BioGRID) [PMID 22939629]; KLF2 (BIND) [PMID 15735666]; LPP (BioGRID) [PMID 22863883]; MAP3K1 (BIND) [PMID 15829968]; MAX (BIND) [PMID 12808131]; MBD1 (BIND) [PMID 14633992]; MBD2 (BIND) [PMID 14633992]; MBD3 (BIND) [PMID 14633992]; MECP2 (BIND) [PMID 14633992]; MED1 (BIND) [PMID 15989967]; MPP3 (IntAct/BioGRID) [PMID 21988832]; MYC (BIND) [PMID 12808131, 15856024]; MYCN (BIND) [PMID 15660126]; NCOA3 (BIND) [PMID 15808510]; NCOR1 (BIND) [PMID 15829968]; NCOR2 (BIND) [PMID 15494311]; NEU4 (IntAct/BioGRID) [PMID 28514442, 33961781]; NFKB1 (BIND) [PMID 15494311, 15829968]; NTRK1 (BioGRID) [PMID 25921289]; NUDCD2 (BioGRID) [PMID 22939629]; OGT (BioGRID) [PMID 22863883, 32994395].
ZPR1 interacts with ORC2 (BIND) [PMID 15910003]; OSGEP (BioGRID) [PMID 22863883]; P3H1 (BioGRID) [PMID 22863883]; PAICS (BioGRID) [PMID 22939629]; PHPT1 (BioGRID) [PMID 22939629]; PIAS2 (BIND) [PMID 15580267]; POLR2A (BIND) [PMID 15565158, 15808510, 15829968, 15899964]; PPME1 (BioGRID) [PMID 22863883]; PPP1R7 (BioGRID) [PMID 22863883]; PRKN (BioGRID) [PMID 35987950]; PSMA3 (BioGRID) [PMID 35831314]; RB1 (BIND) [PMID 15716956]; RBL2 (BIND) [PMID 15525513]; RELA (BIND) [PMID 15494311, 15652748, 15660126]; RICTOR (BioGRID) [PMID 35973513]; RPRD1B (BioGRID) [PMID 22863883]; RUVBL1 (BIND) [PMID 15829968]; RUVBL2 (BIND) [PMID 15829968]; SERPINB13 (BIND) [PMID 15829968]; SNUPN (BioGRID) [PMID 12095920]; SP1 (BIND) [PMID 11988536]; SRF (BIND) [PMID 15806162]; SRXN1 (BioGRID) [PMID 22939629]; STAM (BioGRID) [PMID 22939629]; SULT1A1 (BioGRID) [PMID 22939629].
ZPR1 interacts with SURF2 (BioGRID) [PMID 22863883]; SZRD1 (BioGRID) [PMID 22863883]; TAB2 (BIND) [PMID 15829968]; TAF1 (BIND) [PMID 12808131, 15899964, 15988478]; TAGLN (IntAct) [PMID 32774160]; TES (BioGRID) [PMID 22939629]; THOC5 (BioGRID) [PMID 22939629]; THOC7 (BioGRID) [PMID 22939629]; TJP1 (BioGRID) [PMID 22939629]; TOM1L1 (BioGRID) [PMID 22863883]; TRIM67 (BioGRID) [PMID 36215168]; TXNDC9 (BioGRID) [PMID 22939629]; UBA2 (BioGRID) [PMID 22863883]; UBE2A (BioGRID) [PMID 22939629]; UBE2D1 (BIND/BioGRID) [PMID 15494311, 22939629]; UBE2D2 (BioGRID) [PMID 22939629]; UBE2L3 (BioGRID) [PMID 22939629]; UBE2V2 (BioGRID) [PMID 22939629]; UBE4B (BioGRID) [PMID 22939629]; UBL7 (BioGRID) [PMID 22939629]; UBQLN4 (BioGRID) [PMID 22939629]; UBXN1 (BioGRID) [PMID 22939629]; UBXN7 (BioGRID) [PMID 22939629]; UFC1 (BioGRID) [PMID 22939629]; UFM1 (BioGRID) [PMID 22939629].
ZPR1 interacts with UHRF1 (BioGRID) [PMID 22939629]; VPS26A (BioGRID) [PMID 22939629]; VPS4B (BioGRID) [PMID 22939629]; XRCC5 (BIND) [PMID 15910003]; YAP1 (BioGRID) [PMID 22939629]; YWHAE (BIND/BioGRID) [PMID 15494311, 26344197]; ZBTB17 (BIND) [PMID 15856024]; ZBTB33 (BIND) [PMID 15543138]; ZBTB42 (IntAct/BioGRID) [PMID 28514442, 33961781]; ZNRD2 (BioGRID) [PMID 22939629]; ZYX (BioGRID) [PMID 22939629].